Organism: Homo sapiens
Source: Harmonizome dataset HMDB Metabolites of Enzymes
Set type: metabolite
Association: protein-metabolite associations by manual literature curation
Measurement: association by literature curation

Genes (34):
- MOGAT1 (monoacylglycerol O-acyltransferase 1)
- APOA1 (apolipoprotein A1)
- P4HB (prolyl 4-hydroxylase subunit beta)
- LIPF (lipase F, gastric type)
- MOGAT2 (monoacylglycerol O-acyltransferase 2)
- MOGAT3 (monoacylglycerol O-acyltransferase 3)
- DGAT1 (diacylglycerol O-acyltransferase 1)
- LPL (lipoprotein lipase)
- CEL (carboxyl ester lipase)
- SLC27A1 (solute carrier family 27 member 1)
- PNPLA3 (patatin like domain 3, 1-acylglycerol-3-phosphate O-acyltransferase)
- APOB (apolipoprotein B)
- PNLIPRP1 (pancreatic lipase related protein 1)
- LIPA (lipase A, lysosomal acid type)
- APOE (apolipoprotein E)
- CPT1A (carnitine palmitoyltransferase 1A)
- APOC3 (apolipoprotein C3)
- CD36 (CD36 molecule (CD36 blood group))
- DGAT2 (diacylglycerol O-acyltransferase 2)
- PNPLA4 (patatin like domain 4, phospholipase and triacylglycerol lipase)
- PNLIPRP2 (pancreatic lipase related protein 2 (gene/pseudogene))
- CPT1B (carnitine palmitoyltransferase 1B)
- MTTP (microsomal triglyceride transfer protein)
- MGLL (monoglyceride lipase)
- APOA4 (apolipoprotein A4)
- LIPG (lipase G, endothelial type)
- PLB1 (phospholipase B1)
- CETP (cholesteryl ester transfer protein)
- LIPC (lipase C, hepatic type)
- CES1 (carboxylesterase 1)
- APOA5 (apolipoprotein A5)
- CPT2 (carnitine palmitoyltransferase 2)
- PNLIP (pancreatic lipase)
- LIPE (lipase E, hormone sensitive type)

Gene set: TG(24:1(15Z)/24:1(15Z)/22:5(4Z,7Z,10Z,13Z,16Z))
Link: http://www.hmdb.ca/metabolites/HMDB52149
